GO term: positive regulation of endocardial cushion to mesenchymal transition involved in heart valve formation
Species: Homo sapiens
Database: Gene Ontology annotations
Description: Any process that activates or increases the frequency, rate or extent of endocardial cushion to mesenchymal transition involved in heart valve formation.
Identifier: GO:2000802
Synonyms: positive regulation of endocardial cushion to mesenchymal transition involved in valve formation
Parent terms: is a positive regulation of endocardial cushion to mesenchymal transition; is a regulation of endocardial cushion to mesenchymal transition involved in heart valve formation
Regulates: positively regulates endocardial cushion to mesenchymal transition involved in heart valve formation
Aspect: biological process
Evidence codes: IEA electronic annotation

Genes annotated directly (1):
- TWIST1 (twist family bHLH transcription factor 1): involved in, IEA
